MHC class II protein binding
Xenopus tropicalis, Gene Ontology annotations

Binding to a major histocompatibility complex class II molecule; a set of molecules displayed on cell surfaces that are responsible for lymphocyte recognition and antigen presentation.

Identifier: GO:0042289
Synonyms: major histocompatibility complex class II binding
Parent terms: is a MHC protein binding
Aspect: molecular function
Evidence codes: IEA electronic annotation

Genes annotated directly (1):
- cd74 (CD74 molecule): enables, IEA
